microRNA set: DNA integration (GO:0015074)
Species: Homo sapiens
Database: miEAA, GO Annotations indirect mature

microRNAs (9):
hsa-miR-1-3p hsa-miR-192-5p hsa-miR-671-5p hsa-miR-381-3p hsa-let-7b-5p hsa-miR-206 hsa-miR-215-5p hsa-miR-218-5p hsa-miR-96-5p
